# Mfsd7c

Organism: Mus musculus
Source: miEAA, miRTarBase mature

microRNAs (2):
mmu-miR-301b-3p, mmu-miR-19b-3p
